GO term: positive thymic T cell selection
Species: Sus scrofa
Database: Gene Ontology annotations
Description: The process of sparing immature T cells in the thymus which react with self-MHC protein complexes with low affinity levels from apoptotic death.
Identifier: GO:0045059
Synonyms: positive thymic T lymphocyte selection; positive thymic T-cell selection; positive thymic T-lymphocyte selection
Parent terms: is a positive T cell selection; is a thymic T cell selection
Aspect: biological process
Evidence codes: IBA biological aspect of ancestor; IEA electronic annotation

Genes annotated directly (4):
- CD3G (CD3 gamma subunit of T-cell receptor complex): involved in, IBA
- CD3D (CD3 delta subunit of T-cell receptor complex): involved in, IBA; IEA
- SHH (sonic hedgehog signaling molecule): involved in, IEA
- CD3E (CD3 epsilon subunit of T-cell receptor complex): involved in, IBA
